Gene list: MKN7
Species: Homo sapiens
Database: Harmonizome dataset CCLE Cell Line Gene Mutation Profiles
Description: A immortal human stomach-derived cell line cell that has the characteristics: c-erbB-2 expressing gastric adenocarcinoma. Differentiated type. (Cell Line Ontology, CLO_0050805)
Set type: cell line
Association: gene-cell line associations by mutation of gene in cell line
Measurement: gene mutation by hybrid capture sequencing

Genes (99):
ABCA3 ABI1 ADAM28 ADGRG4 AGAP2 AKAP12 AKAP9 AKT3 AR ARHGEF10 AURKC BCL9 BIRC2 BIRC6 BMPR1A BRCA1 CACNB2 CASTOR3P CHD1 CIT CLTCL1 CREB3L2 CYP24A1 DAXX DCLK2
DGKB DVL1 DYRK1A EDN1 EML4 EPHA6 ETV1 FGFR3 FLI1 FOXP1 GPC3 GRIA3 HECW1 HNF1A IGF1R ILK ITPR2 JAG2 KLK7 LAMA1 LRP1 LRRK1 MAF MALT1 MAML3
MAP3K1 MAP3K20 MAST3 MED13L MEF2A MYLK MYO3A NCAM1 NCOA1 NEK3 NFIA NLRP3 NPAT NPM1 NPR1 NR1H2 NUP214 OBSCN PAK5 PAX3 PAX5 PDGFRA PGR PIK3C2A PIK3R1
PKN3 PRKDC RALBP1 RARB RASGRF1 RECQL4 SACS SKP2 SNX19 SS18L1 STAT5A SULF2 TAB1 TG TLK1 TMEM123 TNFRSF13B TNFRSF1B TP53 TRPS1 TRRAP TTN VEGFC ZNF608
